Organism: Mus musculus
Source: Enrichr library MGI Mammalian Phenotype 2017
Set type: genes associated with a phenotype

Genes (11):
Cd274 Cd59a Eef1a2 Galnt1 Gpr183 Ighm Jchain Madcam1 Mtor Nkx2-3 Tnfrsf17

Set: MP:0008098 decreased plasma cell number
